deoxyribonucleotide metabolic process
Saccharomyces cerevisiae S288C, Gene Ontology annotations

The chemical reactions and pathways involving a deoxyribonucleotide, a compound consisting of deoxyribonucleoside (a base linked to a deoxyribose sugar) esterified with a phosphate group at either the 3' or 5'-hydroxyl group of the sugar.

Identifier: GO:0009262
Synonyms: deoxyribonucleotide metabolism
Parent terms: is a metabolic process
Child terms with annotated genes: deoxyribonucleotide biosynthetic process (4)
Aspect: biological process
Evidence codes: IBA biological aspect of ancestor

Genes annotated directly (1):
- DIF1 (Dif1p): involved in, IBA

Further genes annotated to more specific terms (4):
- RNR1 (ribonucleotide-diphosphate reductase subunit RNR1)
- RNR2 (ribonucleotide-diphosphate reductase subunit RNR2)
- RNR3 (ribonucleotide-diphosphate reductase subunit RNR3)
- RNR4 (ribonucleotide-diphosphate reductase subunit RNR4)
